Transcription factor: NFKB2 (nuclear factor kappa B subunit 2)
Species: Homo sapiens
Database: ChEA3 tissue library, colon
Content: genes co-expressed with the factor in samples of this tissue

Co-expressed genes (300):
RELB, EML3, PHF1, RHBDF2, SF1, CRTC2, GRAMD1A, PPP6R1, DEF8, RELT, WBP2, TAF1C, CIC, RELA, ADAMTS10, CSNK1G2, SIN3B, DENND4B, ABCA7, HAPLN3, CLASRP, SIPA1, TYK2, SGSM2, PHC2,
PRKD2, ARID5A, HDAC7, OGFR, FBRS, GRINA, PBX2, GABBR1, ATXN2L, PRR14, TJAP1, LMF2, PTOV1, CARMIL2, ARRDC2, SSBP4, RNF31, SNRNP70, NFATC1, CLSTN3, TUBGCP6, ATP13A1, TNK2, NFKBIE, SYNGAP1,
JAK3, MAP2K3, AMPD2, SCNN1D, ZMIZ2, RGL2, KLF2, TNFAIP2, ANKRD13D, OTUD5, KDM2A, PIM3, CLCN7, PLPPR2, STIMATE-MUSTN1, LDB1, TMC6, AGAP2, FLYWCH1, KMT2B, ZFP36L1, PLEKHM2, XAB2, ZDHHC8, TNFRSF18,
NXF1, FBRSL1, SLC25A28, TSPYL2, SH2B2, PACS1, USP20, PLK3, SH3TC1, ARHGAP4, PIM1, MYO9B, ZNF276, CBFA2T3, TMEM259, LTBP3, MRTFA, ARHGEF1, PLEKHG2, HGS, SKI, ZNF512B, PPP1R9B, DGKZ, KCNAB2,
GDPD5, IQSEC1, DPP7, SEPTIN9, FZR1, CNOT3, MAP3K3, ADGRB1, RUNX3, MAP2K7, WHRN, FUS, TGFB1, ORAI1, RFX1, SBNO2, TBKBP1, BAG6, KDM6B, PLEKHO2, SLC26A11, STAT5A, GOLGA8B, PRKACA, VAV1,
PGGHG, SHFL, PNPLA6, ABHD17A, RING1, ANAPC2, MAPKAPK2, DEF6, TMEM86B, DCAF15, MFSD12, HHEX, SCYL1, DENND5A, MAPK11, COTL1, TNFAIP3, BRD2, RGCC, LTB4R, TAGAP, SEMA4D, MAP4K2, PPP1R18, LRCH4,
MOB3A, CNN2, FAM193B, PCED1A, SLC2A6, PGS1, ADGRE5, CHST15, ARPC1B, RALGDS, ATXN7L2, ACAP1, ADORA2A, FAM89B, PREX1, PNKP, HDAC10, RASAL3, ZNF76, CHRD, PABPC1L, RP11-206L10.2, PYCR2, PER1, RASA3,
GAA, TRIM8, HSF1, DENND3, ARFGAP1, MLLT1, STK10, NLRP1, ELOVL5, CPSF1, ACD, STRADA, XPO6, RNF166, HCLS1, CLK2, RNF44, RIPOR1, CYBC1, ANO8, GRK6, RFLNB, REXO1, FCHO1, AGER,
R3HDM4, RHPN1, LSM10, P2RX5, ITPRIP, PACSIN1, CXXC1, CARD11, DDX39A, SKIC2, PDE4A, CSNK1D, ZYX, INTS11, MMP17, AKAP17A, ULK1, VPS9D1, RARA, SYMPK, CRTC3, TAP2, MAP3K10, CHST2, COL18A1,
ICOS, ARHGAP45, RASSF1, STARD3, TCF25, TBC1D17, CSRNP1, GNAI2, FMNL1, LZTR1, GATA3, RAB31, CSK, SOCS3, USF2, CERS4, PHF21A, GDI1, ARRB2, SUFU, PPM1M, VPS16, IRF1, UBC, SHKBP1,
LPCAT1, BRD4, APBB3, MAPK8IP3, ETS1, ADAMTSL4, CDC25B, SLC15A3, TMC8, CSF2RBP1, RASGRP2, SAMD4B, FES, ARMC12, RBM38, CDC37, TBC1D25, SETD1A, H3-3B, DXO, MAP3K11, AMDHD2, NFKBIA, SOCS1, SRF,
PRRC2A, CALHM2, ATP8B2, POFUT2, PIK3R5, PIK3CD, PLA2G4B, NFATC2, PRKCG, BCL6, SRGN, BCL9L, EHBP1L1, EPOR, RP11-34P13.15, CRTC1, IL18RAP, PHC1, MSL3, NBEAL2, AHDC1, FBXO44, FLOT1, TYMP, RIN3
